autophagosome maturation
Danio rerio, Gene Ontology annotations

Removal of PI3P and Atg8/LC3 after the closure of the phagophore and before the fusion with the endosome/lysosome (e.g. mammals and insects) or vacuole (yeast), and that very likely destabilizes other Atg proteins and thus enables their efficient dissociation and recycling.

Identifier: GO:0097352
Synonyms: autophagic vacuole fusion; autophagic vacuole maturation
Parent terms: is a protein-containing complex disassembly; part of macroautophagy
Child terms with annotated genes: autophagosome membrane docking (1)
Aspect: biological process
Evidence codes: IBA biological aspect of ancestor; IMP mutant phenotype; ISS sequence or structural similarity

Genes annotated directly (4):
- spns1 (SPNS lysolipid transporter 1, lysophospholipid): acts upstream of or within, IMP PMID:24967584
- atp6v0a1a (ATPase H+ transporting V0 subunit a1a): acts upstream of or within, IMP PMID:18510934 | involved in, IBA
- snx14 (sorting nexin 14): involved in, IMP PMID:25848753; IBA
- vcp (valosin containing protein): involved in, ISS; IBA

Genes annotated directly: involved in, IBA (9):
afg2b, atp6v0a1b, atp6v0a2a, gabarapa, mfsd8, si:ch73-173p19.2, tcirg1a, tecpr1a, vps39

Further genes annotated to more specific terms (1):
atg14
